Set: TG(20:2n6/22:0/20:5(5Z,8Z,11Z,14Z,17Z))
Species: Homo sapiens
Database: Harmonizome dataset HMDB Metabolites of Enzymes
Link: http://www.hmdb.ca/metabolites/HMDB53338
Set type: metabolite
Association: protein-metabolite associations by manual literature curation
Measurement: association by literature curation

Genes (34):
APOA1 APOA4 APOA5 APOB APOC3 APOE CD36 CEL CES1 CETP CPT1A CPT1B CPT2 DGAT1 DGAT2 LIPA LIPC LIPE LIPF LIPG LPL MGLL MOGAT1 MOGAT2 MOGAT3
MTTP P4HB PLB1 PNLIP PNLIPRP1 PNLIPRP2 PNPLA3 PNPLA4 SLC27A1
